chr19 7202692 7250527
Gallus gallus, miEAA, miRBase Cluster precursor

microRNAs (3):
gga-mir-130c, gga-mir-1697, gga-mir-301b
